# spinocerebellar ataxia 40

Organism: Homo sapiens
Source: Alliance of Genome Resources disease annotations
Evidence codes: IAGP association of genotype and phenotype

An autosomal dominant cerebellar ataxia that is characterized by progressive gait abnormalities, dysarthria, tremor and hyporeflexia, has material basis in mutation in the CCDC88C gene.

Associated genes (1):
- CCDC88C (coiled-coil and HOOK domain protein 88C): implicated, IAGP

Identifier: DOID:0050986
Synonyms: SCA40; spinocerebellar ataxia type 40
Parent terms: is a autosomal dominant cerebellar ataxia
